Gene set: NFKB1
Species: Homo sapiens
Database: Harmonizome dataset JASPAR Predicted Transcription Factor Targets
Description: nuclear factor of kappa light polypeptide gene enhancer in B-cells 1. This gene encodes a 105 kD protein which can undergo cotranslational processing by the 26S proteasome to produce a 50 kD protein. The 105 kD protein is a Rel protein-specific transcription inhibitor and the 50 kD protein is a DNA binding subunit of the NF-kappa-B (NFKB) protein complex. NFKB is a transcription regulator that is activated by various intra- and extra-cellular stimuli such as cytokines, oxidant-free radicals, ultraviolet irradiation, and bacterial or viral products. Activated NFKB translocates into the nucleus and stimulates the expression of genes involved in a wide variety of biological functions. Inappropriate activation of NFKB has been associated with a number of inflammatory diseases while persistent inhibition of NFKB leads to inappropriate immune cell development or delayed cell growth. Two transcript variants encoding different isoforms have been found for this gene. [provided by RefSeq, Sep 2009] (NCBI Entrez Gene Database, 4790)
Link: http://www.ncbi.nlm.nih.gov/gene/4790
Set type: transcription factor
Association: target gene-transcription factor associations predicted using known transcription factor binding site motifs
Measurement: association by computational motif search

Genes (3479):
HNRNPK DPP4 OXER1 EPHB2 PYGL N4BP1 NAA38 AMER1 TEKT3 STRC KIAA1671 AK3 USF3 F2RL3 DUSP6 CCL22 CACNG6 DTNA DOCK9 TOR4A RNF128 STAG3L3 CYSRT1 GRAMD2B HIC1
MCPH1 DCAF4L1 HPN SLC68A1 BRWD3 C17orf100 WDR26 STS SLC7A13 MYOCD ALAS1 DUOX1 MAGEA4 SLC25A1 CDHR4 QRICH1 CBR3 RALYL ZNF442 RHOT2 DDX60L KRT72 DIRAS1 ERVV-2 RASGRF1
APOA2 RASAL2 GYPC CEND1 IGF2BP1 FFAR1 PLPP2 SEC14L1 MRPS11 HOXC10 KCNA4 MATN2 CARD19 TMEM51 MSI1 GSDMB ATP5IF1 ASIC5 C8A DAPK2 NOLC1 PXMP4 GAD1 RNF180 LTBP2
TNNT2 FAM167A VNN1 SOX8 CBFA2T3 APRT HMGA1 ZNF561 PRSS21 REG3G SRY TMEM240 NRIP3 RNF125 TRIM31 SUSD4 NIPA1 AXDND1 IL22RA1 WDR45B KCNQ2 SLC24A3 ADGRF2P CYP21A2 SAXO6
REXO1L2P EIF2AK1 ITGB8 CSRP1 RAB31 CILP2 DHRS3 CDKL1 ORC3 TEAD3 DIP2B PRKAG1 PPP2CB ZNF408 TCTN3 RBM3 SDR9C7 SAA2 ARL4A IGFBP2 EPN1 GIGYF1 ALG5 ALOX5AP RAC3
TMOD2 ABCB11 BUD13 MTFR1L PSMB2 SNX29 PPP1R27 KNOP1 LST1 B4GALT6 PEA15 ASRGL1 DHX30 TSPAN4 BDNF OSGIN1 GAS7 PDGFD COL7A1 TNPO2 VMAC TCIRG1 TNFSF18 MRPS6 CACNB4
RAB12 IL15RA AKT3 ACSBG1 DES TAOK1 RBM6 ARHGEF11 P2RY11 WNT10A CLEC4M POLR1G TRAF3 PACS2 RAB3A GRM7 BCAT2 PDE6B NDUFS1 RNF208 NUDT17 POLR2J LTB4R PHF2 MAB21L3
BTBD8 MRPL19 LIF SLK CYRIB ANKHD1-EIF4EBP3 SSTR4 PSMG2 AP4E1 HMGN2 DPAGT1 C1QTNF6 USF2 DCTN2 PTGES GZMM SOX18 ZNF646 TEPSIN NXPH4 LHB CYP2A7 FNDC4 PDZK1IP1 PHLDA2
DRC12 KLK9 DTX1 DCSTAMP TIAL1 METRNL HS3ST2 ADM5 DUSP2 APOC1 MUS81 TRIO ASPA HSPBP1 DRP2 DAZ3 KIF1A LYPD6 RBM38 TBC1D17 SLC45A3 AGAP11 TSPY2 MFAP4 TSSK1B
AKAP13 FOXP4 ACOXL DUSP11 STRA6 TMEM60 DENND2B STARD13 GRHL1 UBD NOM1 PPP1R42 GGNBP2 KLK13 ZNRD2 CCDC24 LRAT DHX38 SZRD1 INKA1 SAA2-SAA4 MAP4K2 BCL2 NOL4L PILRB
COL2A1 SLC38A3 NUPR1 CACNA2D4 TUBB3 ARL5B MS4A12 CRB2 ZC3H6 MED15 RORC TBC1D12 RPS28 DPYSL5 ICE2 CRHBP PRB2 GPI CTBP1 RUNX1T1 ADAMTSL5 PSORS1C2 EPOR HIF3A SIRT1
IRAK3 VPS28 SLC8B1 DLX4 AQP4 NRARP NFIC NFX1 XKR7 STK38 ANKFN1 ZNF571 SOX5 MAPRE2 GSTT2B SEMA3B UPK3BL1 KIF16B LY6E LOXL2 SLC26A8 FBXO8 LSM2 ACTL8 CRYBA4
NOVA2 DMD UQCC3 MLANA KIF2C IL1R2 SNX16 NMNAT1 PWWP2B SPRR1A HOXA1 OIT3 UBFD1 HSD3B7 STARD8 PLEKHD1 PTK6 AQP12A ALDOA UVRAG APLP2 SLX9 GCGR CTF1 KCNC3
TBCCD1 FBN1 GATAD2A CD58 KNDC1 TNFRSF13C NPW STX16 SPATA17 BRD2 TYW1B LCNL1 ARFRP1 NFS1 LHFPL2 CTSZ ZBED10P NUTM1 LENG9 ZNF586 OR2S2 PDE4D KIAA1614 WNT8A CBS
CYP4F8 KCNH8 RAB15 CABIN1 PRPF6 PKP3 NECAB3 NDUFB7 IFITM5 NOAZFP EFHB GLIS3 STIMATE-MUSTN1 PSMG3 ITGA5 GORAB SH3BGR DALRD3 DKK3 SH2B2 PIWIL3 GPR6 HAUS7 MAMSTR TGIF1
SCRT1 NT5C1B HAUS4 NSUN7 ARHGAP23 TRPM6 DDAH1 MALT1 MYMK TNFAIP8 PANK1 LRG1 CD36 SNRPE AKT1 HAUS6 NLRP11 RPP25 ORAI3 TMC2 NAAA CHMP2A NUP210 HNRNPUL2 NEU1
CFAP74 PPP1R14C KLF2 NRSN2 CLK3 EFHC1 MRPL13 FAM174C RARRES1 NFXL1 DUSP22 EIF4A3 SECTM1 SUCLG1 CDKN2C KRT17 IGSF21 KRT23 ENDOG COLEC11 RAI14 RPL10A SULT1E1 RBM47 FSTL1
C17orf75 SRBD1 AIRIM SLC17A2 USP21 PLEKHN1 KICS2 KLC3 GPR3 THOC5 PMVK CACNG5 MMEL1 NIT1 EGR2 PLAU ZNF462 KCNH5 VANGL1 KCNJ4 ZNF519 HOXC8 FAAP20 CLTRN PGLYRP2
CDCA8 GRAMD4 C1QA SMC6 DMXL2 NIPSNAP2 ZBTB43 ZNF827 CNOT11 LDHD IPO4 NOD2 NGEF UBXN1 PLEKHA3 SRSF6 NADK NTN4 DEFB103A NFKBID ASIC2 HAND1 PARN PLCB2 VPS35L
FAM120C HEMK1 ENPP7 NNT LRRC58 CD86 ID1 AHRR CLDN16 PAFAH1B3 LMAN2L NAB1 LRRTM4 SMCR8 LIMK2 HLTF PHACTR2 MAP7D2 FGF17 CSNK2B ZMYND8 ARL2BP PRH1 MLST8 EPHA10
LCP1 MRPL35 TANK ARHGEF10 CDK18 RPP25L LILRA2 RPS20 PRKAR1B TRIM6 HLA-F GADD45G RABL3 DHX57 SYT9 MET PPOX SMARCD3 MIDEAS GABRP TLX1 THRA SERPINF1 DAG1 PCDHAC1
ACSS2 ICAM2 ICAM1 PTX3 RPTOR ZNF658 C1QTNF3 STRIP1 MRPL41 PKM ZNHIT2 TMEM126B TAMALIN WDR81 TMEM176B TRPV3 RIBC1 MIOS KCNJ18 CHTOP RAP1B RBBP8NL PRDM2 ZBTB32 PURA
SACK1F PRR20A PRM1 AMPD2 PQBP1 MSX1 KIAA0232 EBI3 SCO1 TESPA1 TNS4 TNNI3K ST6GAL2 IYD NPPB HFE GHRH PELI3 DYRK2 SYBU NPTX1 NRG2 DDX31 TLR9 TFR2
KMT2E LRRC56 RADIL WWP2 SLC8A3 CEP70 NPS ANKRD36B SPHK1 CCDC57 CNFN FAM180B NXF1 MIP TESC RPP14 AIRE ZNF718 MYOD1 PPP1R12B SH3GL1 PRRT2 AMIGO1 NRGN ESCO1
UHRF1 GAD2 OGA ECM1 KRT5 SLC9A4 HLA-E GCM2 FZD4 LBP FAM169A CDC20 ZNF613 CADM3 CD93 GMPPB IL34 CITED1 TMEM95 HGFAC PPP1R1B BTBD19 MAK16 TSC2 TRIM8
PRDM6 UPP1 CYP3A7 ZNF615 GPRC5B NUDT1 SPP1 CHD6 VARS1 BPY2C NDRG2 ANXA13 MOB3C ZNF664-RFLNA HELLS ATP2A1 ABCC11 ALG12 MOXD1 WDR18 AKTIP ZSWIM1 MAPK14 KDM7A PTDSS1
PAX9 ENTPD2 ANTXR1 KLF1 ZNF710 KBTBD2 UTP18 FKBP15 MED7 DNAJC4 SAMD14 IFT20 TRAF5 GSTA5 EIF3C DNAJB11 ZBTB7B XKR8 CACNA2D3 GAK TBCEL ITPA SLC1A1 AICDA NENF
PPFIA4 BBX PHF24 RTL8A SPEF1 NAT16 TAB3 SLC39A14 IRF4 NFKBIA TAF10 LOC286238 PRKCD CHAMP1 MFSD12 IMMP2L HOXD9 EN1 NDN CEMIP MBL2 CDH26 APH1B CCR8 WASF2
GADD45B SEMA5A AKR1C2 CYFIP1 CCKBR NDUFB6 GRIN2C SKP1 IL25 KRABD4 RIN2 CLCN1 FUOM ZNF221 NPRL3 HOMER3 ST6GALNAC6 FGF8 UGT2B17 CENPC ARHGAP33 ACKR3 MAPK13 FAM78A LETM1
ZNF91 RUNX3 ITPKC RAP1GAP NSD1 SPATC1 BHLHE40 DCTD DNASE1 IFFO1 ROBO1 ACOT7 LOC401052 PPP6R2 ALPP DDR1 GLIPR2 LCA5L SNAI3 FBXO42 APCDD1 PANX1 CLDN4 MTMR14 CRHR1
MAPK11 LOC401242 TYK2 KLHL18 PRR9 HSD11B2 HES3 GPR35 PCDH10 ENTPD6 CHEK2 RIPOR2 CUL4B RGS9 KRT71 KCNT1 SULT1C4 SDC4 ADAM17 CEACAM7 GCC2 SKA3 GJB3 DNAJC19 EMILIN3
FIMP1 ZNF212 PFDN6 MCHR2 STIMATE FUT7 ENKD1 OMG DDC MFSD6L ANPEP RNF32 CCDC82 UBE3C DAPK1 DMAP1 RXRB IKBKB ZBTB7A HOXC9 DNAJB6 SC5D SLC39A3 SLC25A26 MYH1
CCDC97 PANK4 RGS16 ANXA11 MEGF10 ACRBP PNMA5 ZG16B GML ATP6V1E1 RNF130 IL18BP UBE3B AFF2 RBMY1A1 PSMB1 ISG20 PDLIM2 MBD3 PRDX2 ST3GAL1 COX4I2 IQCN SPMIP8 KMT5C
LCN12 NFE2L2 TMEM196 TAB2 FAM153B DCX DLX5 TRIM26 LASP1 FSD2 IL27 EDDM3B MCRIP1 QTRT2 DTYMK MACF1 LIM2 TMEM171 PSAPL1 PSMB3 NEFH ZRANB1 CTNND2 SPATA31E1 C8orf74
LCE1B CD70 MTARC1 PRAMEF20 SPATA2 PHEX MMD2 MEPCE NBR1 LTB AMOTL2 GMPR2 OBSCN CHI3L2 TDRD10 TFAP4 HINT2 SLC25A41 WDTC1 TMUB2 FGR TUBA3C FAM43B SEMA4A HYAL4
KCNN2 DIS3L2 TCF7 TPST2 GGA2 LCE1C NUDT14 ACBD4 MTRES1 PRSS22 TMEM92 TTC32 TAPBP ITGAE ESAM MED30 PLXNB1 TNNI2 SPOCK2 GABRG3 RARS2 ZNF816 MPST ZFP42 RIMBP2
F7 BBLN CNNM2 CXCL12 BMP4 CREB1 CLDN15 PELP1 MYCN PPP1R13B TMEM143 PDCD6 NUMA1 CORO7-PAM16 ADAM15 CHST15 CNTNAP4 SERPINA5 FER KAT14 PTPN5 RBMY1D CD276 ANKRD24 CPSF2
SLC46A2 ABCD2 CDIPT NOS1 GBP7 ZNF502 MAP1LC3C PTBP3 SURF4 CYP3A43 MYO1G USP24 PPP1R9B ARPIN-AP3S2 BUB3 ACAN MAP3K8 GOPC CFHR1 RARG IGFALS AFAP1L1 PPP1R12C MRPL43 MIA
TMEM175 ASAH2B MRPL37 RBPMS2 ATRAID DSE HCG26 CARD9 RABL2B NEU4 LCN2 RYR3 NR4A1 EVPL ASMTL HIVEP1 COL22A1 GDF15 STAT6 MTMR1 RRAS CHI3L1 ADAM30 SGSM1 ZFP64
CAPN13 TMEM168 CLNS1A COL11A2 CNTLN JPH3 CD164L2 ASTN2 SCD KLHL17 UBL3 SERTAD4 GOLGA4 CDHR1 MUC17 NPAS4 MPPE1 B3GALT5 MYO3A MAG BCL6B RNF216 PGC TREX1 GREB1
TOX4 MPND PALLD LRP5 GRIN2B RAPGEF4 TMEM50A MAGEA2B REL DHRS4L2 DNAJC9 NPHP1 FGFR2 TTLL10 SLC10A6 SLC6A12 DNAH1 RCOR2 DAZ1 TXK MTAP SH3YL1 CDNF FBXO15 EMC4
POLR2I USHBP1 GARIN5A SBF1 TSPAN32 PRKCSH NFATC4 SLC22A7 TMEM88 ELOF1 MYO3B ATG16L2 ANK3 REST WDR38 ASPG PHLPP1 EFCAB6 GOLM1 CCL4L2 QARS TRNAU1AP SGO1 PFKFB3 IRF5
ITGAV CAV1 GRAMD1A ACTR5 FGF13 AGRN TCAF2 H2BC5 DPP6 MECOM FBXO28 SLC30A7 ZMYND15 SYCP2 IMP3 CDK16 SLC16A12 CCND1 GGN ANKRD33B SLC43A1 CAND2 SLCO4A1 CCT5 NDUFAF3
FOXP3 CD151 ZFP57 PTGDR C11orf96 ALX3 IL6 GALE MAB21L2 FTMT MGME1 APBA2 NBPF1 RWDD2B PLEKHJ1 AHSG VMO1 FZD9 TAPBPL ALOX12 NQO2 BHLHA15 SCARF2 KCNN3 FAM193B
SLC25A6 PPP1R15A CPSF6 CRACDL MAIP1 RANBP17 MYH7B GCK TMEM204 COX6A2 ABAT RGS7 POLR1C SLC22A6 ABCA12 KCNK4 SLC30A3 SPINDOC PRMT2 CCDC149 SLC16A8 STK11IP ANXA6 NAB2 CTNNAL1
EMC10 ADGRA3 ASPSCR1 SULT1B1 TMEM253 KLHDC9 ZFTRAF1 CXCL16 MICAL2 ACKR5 P2RY8 STK40 FGFR4 SERPINB7 PCED1A BAG1 IQSEC3 MCRIP2 SLITRK1 SLC35D4 CNTN2 TUBB6 DGKZ FN1 DLX2
TSPAN6 TMEM268 RNF222 PRR3 CPA2 XAB2 CHD4 LRRC45 ABHD14A UBASH3A ZNF224 CCDC183 CCDC92 DHPS CPNE9 ELK3 APOA1 FAM107A HOXA7 CPN2 HS3ST4 LGALS12 ZNF443 STRN4 FAM219A
CLMB CCNE2 SPTBN4 ANAPC2 CD200 DLGAP4 MIR1-1HG HVCN1 CDK11B TEDC1 IRF7 RNF139 SPIRE1 HORMAD2 PIEZO2 GABRG2 MIIP RSPO1 ABCA3 CLEC17A PPP4C ARHGEF18 CRYAA CDC25A TPMT
PTPRZ1 YME1L1 GOLGA7 SLC35F3 BTBD6 CACNG2 HES6 ZNF691 PDCD1 AMZ1 NFAT5 KHDRBS2 POT1 LINC02897 ASB6 UPF3B ADCY2 UGT2B15 RHOC NDUFA2 GPR108 HTRA2 RBMY1J ILDR2 TRAPPC2L
GFPT2 EZR B2M SEC24A RAD9B ACP2 RABEP1 BICRA INMT NBL1 EPN3 MIR3687-1 ELAVL4 FHL1 GRTP1 HSP90AB1 C6orf163 ANKRD9 C12orf76 THAP3 LINC02908 ADCY1 NETO1 KLHL5 EEF1D
CYP26A1 PRDM8 ZNF341 SLC35E4 TMEM26 UTP25 TG COL5A1 HEXD TSPY1 ITPR1 ITPRIP WRN LPAR2 MBD3L1 KLHL25 IMP4 TRPC3 RERE CTXN1 DARS1 FGF18 TOR1B DIXDC1 BIRC2
GOT1L1 PIERCE1 ACAD10 MADCAM1 RAB8A ORM2 MTF1 TLX1NB MMP23B METRN NELL1 L3MBTL3 AFAP1 SLC30A9 PAQR5 MAFA FLJ22184 PGBD2 FKBP7 CLDN19 PGGT1B PLEC SHKBP1 YWHAB OPN5
AKAP8L SLC2A6 ITIH1 AJAP1 SYNE4 EIF3K SESN2 METTL26 ENPP2 ZNF583 EXOSC3 TMEM59L LYZL4 SUSD2 CHERP AMZ2 RUSC2 CCDC9 PSMA6 CCDC28A RGS12 CCNL1 UPB1 NEIL2 LHPP
METTL5 ADPGK TAF5L TRARG1 CLPTM1L EEF1A2 OAS3 BSN SNX15 CFAP20 CISD1 ZNF875 DAP3 KCNMB1 ATP10A AKAP17A CLMN TNFAIP3 AKT1S1 MOB3A XAGE3 COL9A3 REXO4 MTPAP THOC1
DDX55 SENP7 FMNL1 MLPH ADAM23 ZNF331 TCF7L2 FHL2 IKBKG C1QL4 ADAMTS13 ATN1 TRIM40 GLRX3 RNASE13 GLRA2 ZNF189 LPA UNC45B SHE PHF23 KLHL14 MUC1 PIGM EGFR
ZNF572 REC8 PLCB3 MN1 DROSHA PGAP4 POP7 TK2 SNW1 TYW3 CABP7 CDC42EP5 RRAD GRID1 CD40 PRELID1 RELA PRDM13 BICRAL RAB5A ZFYVE28 NSG1 MED31 SLITRK5 RD3
TBC1D5 GALNT6 ODAD1 TPPP SALL1 ARHGEF15 ZNRF1 TRAF3IP3 FAM76B SPDYE4 SHANK1 COQ4 CAPN12 NCR2 ANO1 FAM111A AMY2A KRT14 TACC2 ADAMTSL2 NFIA PER3 ARID1A ZNF345 TCL1A
RDH5 POLR2A EMSY ITPRIPL1 CEBPA OPRK1 PLCH2 SLC23A3 CACNA1G NEUROG3 GGT5 NSG2 CST11 PTMS ETV3 H2AC13 PNPLA7 OPRM1 ATP2A3 CITED2 CYLD CFAP46 RHOH EDDM3A EBAG9
TBPL1 ZNF544 SLCO2B1 LTBP1 TMEM185A PPFIA1 TMEM190 GNAO1 MRPL42 DDTL MGAT1 ADORA1 HAS1 ZSCAN1 RPS27A FOXRED1 CYP2W1 NIBAN2 TVP23B CBY2 SLFN12 ZNF417 C20orf173 ALDH3B1 RAB1B
CLEC4F COMT EIF4G3 SETD2 RCC2 LDLRAD4 CALCA SPMIP4 POPDC3 TK1 PCDHGA8 PRDM11 MAP7D3 MANF ABCA2 COL12A1 IRAG1 CARF TMEM254 IVD TSPO GAA P2RX6 MTA1 SGSM2
AHCYL1 UBE2D2 NBPF14 NAIF1 HTR5A CXCL13 SELENOS GPR152 ZBTB5 GRM1 IL17C MFNG EGFL8 NECTIN2 SNX20 USP50 DOC2A CRLF1 PRDM7 CCK TEX30 SYDE1 PLEKHB1 NELL2 DICER1
AOPEP MFRP PTPN18 TCF25 LYSMD4 TSLIG3B ZSCAN2 VEZT XKR4 SSTR5 GCA RBP3 ACP7 ESR1 PTGER4 SMTN PCOLCE ARMC5 IL3RA CABP4 ILDR1 LRRC14 RPUSD4 MIDN SORCS3
ATP4B ATG16L1 NEK6 UBE3A ADCY9 SLC9A5 PLTP ERI2 CENPS-CORT ALDH1L1 RAB43 EI24 CXXC1 IL36RN HDIP1 TBX5 PGPEP1 SPNS2 ACVR1 TRIM67 PCK1 CHST9 SAMD4A ZNF526 LIPT1
ATPAF2 FGD3 DLG5 ANKRD30A ABCC3 ALS2CL KAT6A GNAI3 EXO1 SKIL TTLL13 XRCC3 MYBBP1A GSDMD GATA2 FERMT2 SLC2A4RG ATP5MC1 RNF39 VWA1 GNL1 TACC1 CCDC117 SETD6 LPXN
MRPS2 MPPED2 TNXB NKX6-2 FBN2 GATAD2B NEBL SEPTIN4 TEF FBXL8 BFSP1 HMGXB4 APC2 GPER1 PABPC4 PPP1R14A DUSP8 TFPI SYNDIG1L ATXN1L LIME1 RUFY4 LHX8 ALPK2 PKLR
ZBTB9 PDGFRA TBC1D1 PNMT SERPINA3 ASPH LRRC24 PDPK1 MS4A4A TAPT1 PPP2R5D RORA PFKP STARD3 RDM1 MISO1 ZC3H12C LDHAL6B PRKAB1 KCNA1 MYO18A S100A7A ELF3 SLC38A10 RBM17
CHPF SULT1A2 GPR158 ZNF493 FEN1 TP53I13 CDC26 CARMIL1 RBL1 STX19 ZNF845 PSAP BCL7C SLC48A1 C19orf73 MYBPC3 ZMIZ2 SPPL2A WDR73 UBTD2 TRAF2 OLA1 PITPNC1 CHCT1 PABPC1L
WWC2 CRACR2B TKTL1 CCL27 GDAP1 NR1I3 TKTL2 CCAR2 CHMP6 MARF1 ALK PTCRA BPY2B SLAIN1 SPRYD3 KCTD11 ZNF251 ABHD17A PRXL2B HDAC9 HILPDA SCN4B BCL2L12 CYBA CPA1
MAP1LC3A GAPT ROM1 CLDN5 EHD1 RPA1 PMS1 PLEKHM2 PLLP CSF1R TRIM49D2 KAZN GPR26 ALPL ATP6V0C PPP6R3 TPP1 PTPN6 TPSD1 ATP5F1E SFMBT1 PRRX2 GTF2I CD24 CPT1B
FBXO36 MMP11 STKLD1 TSPAN10 CLASP1 SRFBP1 RPL36AL LNPK MAJIN ATP5MJ LZIC HMCES TXNDC17 KCNQ5 WNT1 PARP2 DDX39B RPS26 SATB2 PLEKHH3 CORT IDH3G TMEM201 ADGRE1 TAF1
CHEK1 SNX11 ALG6 MAP3K5 UNKL SYT8 LILRB4 CPLX1 HPS6 DHRSX WRAP73 SETD1B IFNA8 HOXD3 GSG1L FGF4 CSF2 NAPA PINX1 DOHH SHOX CIMAP1A ACSL1 GABARAPL1 SAR1A
GTPBP6 TRANK1 KNSTRN P3H4 CYTL1 GPBP1 FLOT1 SOCS6 IL1RN GGA3 GSN ESR2 GJD4 PRR20D GADL1 SMUG1 WDR20 LTO1 SYT5 CMIP SLC16A4 SDHAF1 DYNLT3 OPTC TLE3
SLC35C1 SLC35B1 DYNLL2 CACHD1 RFC5 PTCHD1 COQ5 NUP62 CRNN SLC9A2 SLC34A2 PLPP4 STOX1 KCTD2 NFKB2 ASS1 ELMO1 MRPL47 PRKX MTOR RBPJ RTF2 ENC1 PLA2G12B ASCC3
RPL8 NRXN2 ELL CABP1 THPO LAPTM4B NR2F1 MTIF3 C1QBP DEFB104B TBCD BCAR1 DGKD NANOS1 DYDC2 EIF2B4 SP2 SQSTM1 ZNF763 DUSP15 BAIAP2L2 RUFY1 OSCP1 ABR MLC1
BCL2L14 SVIL ZBTB25 TYMS CIMAP1B SERPINH1 THOC2 STK39 CTBP2 RNF113A GDF11 TBL2 BCKDHA MYADML2 RFX6 ZNF670 TMEM233 POU2AF3 TUT1 ZNF69 PRKACA TMEM150C CCDC110 SMAD7 CCDC124
METTL21A CACNB2 OS9 ZNF703 ZNF664 CHCHD10 PLPP1 STRADA RPL39L COX15 RUNX1 DDT SPX TAGLN2 INO80 RPS29 KCNJ5-AS1 EGFL6 PATL2 SLC28A3 TSC22D4 LRRFIP1 MYH11 PRPS2 NOP14
GGT6 TPD52L3 SEMA4G KRTAP5-11 PCIF1 MRPL12 CACNG1 GPHRB KLF11 LFNG CCNB3 STEAP2 CCDC136 HEATR9 TSHZ3 LAMTOR2 SEMA4B MTMR4 ZBED1 MSANTD1 FLI1 CSRP2 LAT2 C1QTNF1 ZNF451
TAP1 SULT1A1 HMOX2 RAPH1 SLC66A1 CCDC90B ACMSD RBSN ABHD15 KCNA2 DAGLB UGT3A1 TAF9 CDH7 KAT6B ESRP1 WRAP53 CLTB SLC25A10 FEM1C MPPED1 GSC ZNF439 ZNF865 CTC1
CTSC STAG3L2 TTC21A PAIP2B TDRD9 ATP2B2 ARF1 SCUBE1 ATP6AP1 SH2D4A PIP4K2B TAF13 LTBP3 ZC4H2 DCLRE1C HCP5 SHLD1 MYPOP PFN1 CST6 SAMD11 DNMT3B EIF3L VAX1 SH3BP2
APOBEC1 SLC39A6 ADGRE2 NRXN3 SLITRK3 LINC02870 CCL1 ZNF7 HIVEP2 KCNQ3 CFLAR SLC25A37 LY6H GTF2E1 SUGT1 CD1C CHRD DAZ2 PPP1R13L HLA-DMB NRBP2 TPT1 STING1 TBCK SYT2
CYREN GDF1 MAPK10 KBTBD12 LRRTM2 IFIH1 INTS14 MCHR1 GPANK1 AANAT FAM110B CXCL5 RNF157 DORIP1 RELB CYB5A ZC2HC1C TRIM17 SLC35F5 CTAGE6 CAMK2B BCL2L2-PABPN1 MITD1 PHKA1 CABP2
SKIDA1 MAGEB1 CWC27 SLC25A23 NDUFA6 DPPA5 SHOC1 PAQR3 CCRL2 KCNT2 HR BAHD1 HSP90B1 SMPD1 GPSM2 CDK2 PANK2 NPM2 ATF3 RUVBL2 RPL22 FAM217B GFRA1 APOL3 LRGUK
ZNF524 SH2D3A HELZ2 GCDH CYP2J2 CUZD1 PRR18 MPEG1 SP6 RPS27 CXADR SDF4 MR1 SSBP4 FSTL3 MAGEA1 RDH16 BDKRB1 ZNF195 DLK1 SLC22A2 RAP1GDS1 GPR146 SLC13A3 CHRNA10
DAZ4 TAF7L OSBPL9 MANEAL PER2 ACKR1 TUBB8 RLN1 TNFRSF14 SNHG32 VILL TIMM21 NME8 PACSIN2 PXDN DLC1 AMY1A CLEC14A RTN4RL1 KRABD5 ABHD17C PDE7B MOCS1 SIN3A SLC4A2
LILRA1 LINC02902 DGKH OCIAD2 HAPLN3 LRP12 BEX2 PLXNA2 OBSL1 USP12 TNIP2 THRB RAF1 SLC25A48 FEZ2 PAPLN POGZ TP73 DKK2 RGL2 CXCR5 SLC66A2 KCNAB2 CERS1 PDGFA
DDX4 TBC1D10A TRIM6-TRIM34 C1orf94 KCNIP1 PSMB9 WDR13 COL15A1 ZNF34 MTHFD1 CASQ2 HES1 POLA2 AKAP5 HAS3 ZNF385B AQP7 DUS1L IFNA5 TMEM200B REG3A GABRA5 CLUH CDK11A SLC34A3
ZNF395 SIM2 C19orf18 ETS2 CA4 CDH5 NCAPH PROM2 NECAP2 SPRR3 SOAT2 RTTN FRMD1 WNK3 UHRF2 DCUN1D1 ZNF737 OPALIN RGS10 DNTTIP1 EIF3D RPTN ATRNL1 ZNF362 ZBTB34
SERPINB9 TMPRSS2 RNF13 SRF PMP22 PLEKHF1 SDHAF2 MCM6 CYP2A6 TPST1 CCDC102A PAX6 RAB35 FABP6 STXBP5 PCDHA4 TVP23C-CDRT4 FAM117A GRK3 CYP2B6 MKRN2 JUNB LRP3 LAMA5 SLC22A3
RHEBL1 FGFRL1 GLI4 RDH13 TMCC3 FCN3 HOOK2 COL9A1 SYNPO LYNX1 CHCHD2 CETN1 ELL2 EDEM2 CCNF CSMD2 GPX4 CASP5 PXN TRIP10 SLC4A11 RPL24 CCNC SF3A2 RIMS2
TRPV2 IGF2 DDX42 PLPPR3 TMEM107 CT62 UBE2D3 CYS1 LMX1B ACTG1 FOSB CACNB3 PHF21B TSGA10 FRZB LPCAT1 SYPL1 RPS16 IGLL1 KLHL30 TGIF2 SLC52A2 SRSF1 LRP1 PBX2
MBD1 NHERF4 GJB6 TMEM220 UBE2H TMSB15A ANO7 LONRF1 TCF15 RBMS1 LENEP C2CD4C ALDH2 GRIN2D SLC12A2 RAMP2 CRTC3 ZNF207 NMT2 HMGB3 ZNF771 C2orf76 MRGPRX3 SLC22A8 PENK
ZNF264 SLC35E1 COL16A1 DCUN1D2 ANKRD36 SYT15 SAPCD1 TRMT112 UBQLN4 CAMTA2 AIFM3 DOCK8 ARHGAP36 VAV3 RFLNB MOBP ST7 ZNF44 FNDC3B MSRB1 DNAJC17 AMH RPS9 MAML2 RSAD2
ZNF667 GALNT10 CDC37 ZNF501 MPP2 BGLAP CUL2 FAM163A ADD2 SYDE2 CHTF18 CSF1 ABCA7 VAV2 SFMBT2 PRTN3 LHFPL6 EGFL7 ZNF844 JCHAIN GPN2 ATF5 INTS4 INO80C TNFRSF18
ZNF611 HMG20A FUT8 IGFL4 NR4A2 DNLZ ASNS SCAMP4 SLC24A1 ZFP91 PDE1B AGBL5 MDC1 NUB1 CACTIN AGER LMTK2 SPRR1B CTSB SH3D19 GCOM1 SYT1 KIF5A DISP3 TFF1
SFR1 CAPS BTBD1 ST20-MTHFS CLK2 ZNF3 PRPF39 NOL6 TBC1D3 AQP12B ACAA1 RC3H2 RALGPS1 CHAT PMPCB GARRE1 FAM3D CALML5 NOTCH2 NECTIN4 ZNF581 CHODL F11R OTUD3 SPZ1
SCARA3 TNK2 TRAF1 CD63 MAFG TYMP TENT5B SLC25A14 ITPKA GSR SRMS TNK1 ELANE SBNO2 SEC23B RTKN CTXN3 UBAP2 TIMP2 DOK7 RAX ATP6V1C2 CLASRP MRPL23 SMPD3
PGGHG UBE2O ERAP1 TMEM98 BOD1 TBC1D7 ARC KLC1 PI3 BRD3 MCCC2 SLC15A3 OPTN CIMIP2B TGIF2-RAB5IF TUBGCP5 CFAP91 AIMP2 ETS1 SP110 TDP2 PPHLN1 NME5 MGST2 UBE2M
HOXC5 LPIN3 CKLF NEURL2 FGF3 CIBAR2 GPR37 DENR CD69 GPBP1L1 TVP23C RPS6KA2 MCM2 DAND5 GRIA1 SOX10 JRKL CA7 SARDH EGR3 TNFRSF1B PDE4C PTK2 TCF19 CD99
TIMM8A MRPS7 TSPAN1 SBSN SLC19A1 ZBTB6 PCDH7 ZNF628 PIAS3 EGR1 GJB1 POTED C8G SCO2 SMC1A SLC25A53 DNAJB2 RDH8 GLT8D1 GABRD FREY1 VGLL4 CLEC16A PBK ZNF655
TBC1D3F TRPM2 FZD10 GFRA2 ISYNA1 WDR17 RGS3 TMEM101 PSD3 AZIN2 MPHOSPH8 IKBKE B3GALT4 CDYL PIGU TEX9 HOGA1 ANO5 SLC25A16 SLC25A33 ABCG1 ZDHHC17 REPIN1 CLEC1A HOXB2
AADAC HES4 ZBTB14 BSDC1 IGFBP3 HYPK ARHGEF4 GNG4 MILR1 RTN4IP1 GPSM1 PGAP6 PSME3IP1 PATZ1 SYT7 ORM1 CCDC107 BAD HIF1A RAB26 SH2D3C IL4I1 SKAP1 EHMT2 DNAJB8
CCDC146 TAP2 PSORS1C1 ERRFI1 HOMER2 TRIM69 TPSG1 ADAM19 GNL3 ALAS2 ZNF789 UNC5B ATP12A FASN TIPE1 PGAM5 ABHD6 FAM43A FAM13B DRC2 TFF3 RAB22A STK25 NPY2R MORF4L1
TBL1Y KRABD2 FBXL13 DDRGK1 DNMT3A CAMTA1 PPFIBP1 ZDHHC1 C2CD4B CASQ1 IL12RB1 CORO2B TMEM119 DPCD DOLPP1 SRRM2 MAGEA11 PTEN STK24 DGKQ COLQ SMARCC2 PLEKHO2 RAP2C SIPA1
ARHGAP27 GATA4 ANKRD22 SPAG8 RNASEK CFHR2 FCN2 FBXO46 BARHL2 ZDHHC15 ARHGAP24 COTL1 KNL1 RHOV XPNPEP1 N4BP2L1 TFEB TPTE2 TDRD12 CCDC88B CERS4 CSF3 MEGF11 YBEY ADA2
NFKBIB ZNF418 DMTN TRIR B4GALT4 HTATSF1 MYO18B GFM1 TSPY3 KCNN1 SDS HTR4 IL17REL SERPINA9 PLAT NFKBIZ SPRED3 SMARCD1 GBP5 H2AB3 HBQ1 APPL1 VSX2 AIM2 XAGE1B
CLTA NR1H3 RBMY1F TLK2 SYCP1 TSPO2 PCSK2 DPP8 THEM6 NIPSNAP3A PFKM KCNB1 FGF1 KIF22 ANKLE2 WFDC12 CADM2 HOXD10 GIP CCL20 FOXA2 FCGR1BP MSH3 MXI1 PRAMEF14
C1orf35 ARPC3 RASSF5 ZNF205 SNX14 TMBIM6 TNFSF13 TMEM71 KCNF1 ENG VTA1 PRR20E PFAS SPATA18 CCM2L FLT3 LHX9 TMPRSS7 RABL2A ZFTA BCL9 ZNF682 FREM1 HRH1 KCNJ11
GC ZNHIT6 RBMY1B LRFN5 EXOSC10 DOK1 CNNM3 P4HA1 SLC30A10 RSPRY1 RPS4X AP1B1 B3GAT2 DHRS4 GPS1 SKIC2 MYSM1 DPYSL4 ZNF354B ZNF681 RARA SMIM7 GPR68 ACAD9 TXNDC5
HDX EPAS1 GPR45 NOC3L PPP2R5A ITSN2 PTPN21 TRAF7 SLC25A18 TSPEAR LEFTY1 TTLL11 HDHD3 C1QTNF5 DNAJC2 VPS26B CYP27B1 TNFRSF4 PDLIM7 RBP5 RIMKLA CAPN3 ATP2A2 SMG7 LAGE3
GNB5 TM2D1 ZNF441 POM121C PPP1R1A NDRG4 PIGB C1QTNF12 RTP5 CDK5 PKN3 WDR83OS RXRA HHAT FBXL2 CFH CKS1B SCIMP BBC3 ZNF383 DNAAF2 ZIM2 SAMD12 PRDX5 PPP6R1
KRT81 DEFB119 PRRG2 TSLP UCK1 IMPDH1 MTMR12 PKNOX2 CFL1 CLIP1 KLF12 C2CD2 MYO6 GALNT9 FZD6 PTPN11 ZNF587 TJAP1 CDHR5 UBE2R2 SMOC2 KLF4 GMIP DXO SENP1
MYB CALML4 EMC8 STPG2 CENPV PAIP1 YDJC TNF CCDC154 LRRN4 FNDC5 QKI CAB39 MPLKIP PTHLH FXYD7 FLNA MAB21L4 DEFB104A EDC3 SCML2 FCHSD2 XKR9 FHOD1 MNX1
CIAO3 ARHGAP4 AVP CAMKK2 NFAM1 NFKB1 RPL10 SPN H1-0 PGS1 DOCK1 STRA13 SPEM1 MEN1 COX6B2 P2RY1 ZNF774 USP16 GPR179 FBN3 LHX1 EGF TSEN54 HES5 HSPA12A
FSTL4 SPON1 NSMF OAF DAZL DLG3 CPAMD8 LYPD5 ZNF470 S100A10 GK MS4A10 CDKN2A OPN4 HSPBAP1 TOR2A MIS18BP1 DDAH2 RMND5B LRFN3 CNTNAP1 CORO7 OPRL1 CDK10 LSP1
L3MBTL2 SNX31 ADCK1 GPC3 EIF4G1 MYO1F EPS15L1 ISLR2 DLL3 MOSPD1 JOSD2 YWHAZ AKR1E2 KANK2 EED GNS CCNYL1 SHF ATG9B HNRNPF PDGFC NOP9 ESPNL GTF2F1 PRPF18
CREB3L1 OIP5 DHCR24 HNRNPL PRICKLE1 PEX10 TNP1 WASL ZDHHC8 ATP6V1G2-DDX39B SLC25A13 UPF2 PDE6D MUSTN1 FXYD2 FBXL22 CYP2A13 RPN1 XPNPEP3 DOCK6 CLSPN CERT1 GNPAT STAT1 SERPINI1
XIRP1 IFNE TSPAN14 NLK NDUFAF2 GNG3 TMEM9B CD209 NELFE PRR20B EYA4 CLCF1 COL18A1 SLC4A5 TNFSF9 CCL7 PDHB CCNB1IP1 PCDH11X TRIP13 RNF213 CFAP206 LILRB1 HSFX1 ORC5
LINGO4 MICALL2 GPATCH2L RPP40 ARHGAP26 HCN2 PLEKHG5 KDF1 INPP5A LINC00685 TMEM242 WDR90 IFT70B CAMK2N1 ZBTB10 PSMD7 FGFR1 RCAN1 ATG4A SLC2A4 EFCAB12 KCNK9 AKAP6 CEBPB GGPS1
ZNF280C ZNF516 CXCR4 ADCY6 PLAGL1 WDR86 HCFC1R1 ADGRE5 INPPL1 GARS1 ALDH4A1 ABO MRPS35 PI4KA RBMY1E GASK1B PRX PPIL4 GUCA2A GRB7 RBFOX1 PDHX SERPINB8 RHBG KAT7
KIRREL2 GNGT2 UBB RRP7A TBX10 HMGB2 ZNF529 NCF2 STAT5A HPD LHFPL4 SLC25A27 RPL23 ALDOB MTMR2 TINAGL1 TMEM252 BPIFB4 SYTL4 TPRA1 ZYX RILPL1 TXN2 UPK3B MTMR7
FKBP5 CSMD1 MIPEP CSK CCL23 CXCL10 TMEM86B ATP5PF SYT3 GSX1 ZKSCAN1 MIR3648-1 PID1 HMGN1 VDAC3 AUP1 CLEC18C BICD1 MIB2 FRAS1 ALB LOXL4 TMF1 MRPS9 GIMAP8
CCNA2 MSH5 GRIN3A KCNAB1 BRF2 CEP15 SLC13A2 MYH14 ANKRD52 CELSR2 PNN AADAT ADAMTS4 PLA2R1 IL32 LHX3 LRRC8B GNA15 RPL31 CHRNA6 NAALAD2 CAMK1D PEPD LSM14A PRDM15
SPIB ANKK1 XBP1 NIPA2 BNIP1 ALKBH6 SLC16A1 TXNIP KHDRBS1 TMEM266 HDDC3 VEZF1 MAN2C1 HACL1 KREMEN1 ERAS POTEM HGSNAT SCTR YARS1 NOS1AP CASKIN1 SPRED2 PRPF8 POTEH
A1CF TWF2 CYRIA KLHL22 PAOX UEVLD CIZ1 IRF8 GPAT3 KLF3 UNC119 HROB SACK1H INSYN1 ABCG4 PIGG BRI3 BEX4 SPINK9 PHYHD1 EIF2S2 MYO1C GPR173 NPR1 DIPK2B
BCL3 ZNG1A AFP MEF2C PCID2 SPNS3 AKIP1 NEMP2 UBR4 TMEM63B GSTM2 FAM163B ZNF83 CHD3 FOXC2 CYP7B1 CEP95 GALNT14 CT55 C8orf82 SIRT2 ZNF671 DPYSL2 SHB IFT25
SSTR1 SMIM12 NEUROD2 JAG2 S100A8 FAM8A1 FN3K LILRA5 SOHLH1 MTA3 JMY COL5A3 ZBTB1 DZIP1 MTRR ACTA2 ZFP90 NUDT16L1 PDE1C PKD1L1-AS1 RIPOR3 ZNF132 LRCH4 HERC2 TM9SF1
FOXO3 PPM1A MEGF8 CPEB4 PAIP2 FOXI1 NDUFAF8 FCGBP VASP GDNF DDX54 AQP1 FBH1 CD48 PEAK3 SCRT2 PACS1 HTR1E CXCL1 TMEM38A RET PREPL CCR3 ZNF133 TUBB
REXO1L1P ZNF248 LACRT GINM1 RPS6KA4 FXYD4 MKNK2 TRIM28 LCE3C DYNLT4 USP9Y RALY ZBTB21 TICAM1 RSPH1 RPS6KA6 TUBB1 KCNH4 DRD5 DMC1 ABTB1 MAP4K4 CCR6 NHSL3 IGF2R
PITX2 DEDD2 CNTNAP5 HOXB13 GABRB3 CHRNA2 TMPRSS4 KLRK1 SAA1 CENPI MGAT4A SAR1B KCTD21 TEX35 RCC1 C11orf42 RACK1 MAMDC4 STAG3L4 GPT NF2 MCUR1 QSER1 ZNF20 WDR7
RND1 FKBP11 LRRC32 FGFBP3 ARPIN GUCA1C POLR2L RASAL1 SLC49A4 RGL4 ABCA13 ATXN7L2 RAB40B RIPK2 ERF CASP7 KCNB2 DPYD CIRBP ZNF837 PRAC1 IRAK1 SNU13 PTCH1 MCEMP1
IL36G MAP4K1 MYADM KRT74 GSTP1 DVL2 SPMAP2 ZNF775 NRG1 CAMK2G ITGB1BP1 KREMEN2 CCZ1B CIDEA CLEC12B AP2A1 RGS19 BEGAIN LOC391322 HSD17B4 HLA-B CHRNG TFDP2 ACO2 RAD17
TAF1L TRIM65 TCF3 CSTL1 PNPLA6 PRR20C NR1I2 CLEC18B INF2 CMPK1 INSL6 ARHGEF40 AUTS2 IQGAP3 ZGPAT WASHC2A DOK3 PIK3CD EPB41L2 FCRL5 ING2 TDRD3 ZFAT RBP1 CLDN18
NFATC1 HEMK2 ALDH3A1 PIK3IP1 F8A1 UROC1 ZKSCAN5 NEDD4L PIGC CRABP2 ASB10 BAG5 CFB HDAC7 ENO3 THOC6 ELF5 DBI SORBS2 UTP15 SOCS7 FZD2 STXBP3 USP46 POTEG
ELP5 MED26 ORAI2 ASB16-AS1 NAALADL1 RFT1 DCAF16 MRPS17 CLDN12 LILRB2 SOX7 PODXL BAIAP3 ZBTB49 MORC3 NTNG2 C6orf62 HTRA1 RMDN1 VCAN CBLL1 WDR44 PRRC2A WDR64 GAPDH
DNAJC14 SAMD7 NEO1 RHOBTB2 COL6A2 PPP2R5E FUCA1 ACVRL1 PRAF2 FOXQ1 TSPAN15 CUX1 ARID4A ENPEP LVRN HRAS NUAK2 TNRC18 DNAI2 VSTM1 TFPT PARD3 TMTC1 CST8 GSDME
RAPGEF3 GINS1 SYS1 ELP3 LILRA3 SLC12A8 STAG3L1 ADAT3 TRIP4 MYOM2 ARPC5 CLEC4E UBE2I BATF3 SREBF1 ECE1 ARHGEF1 ATXN7 SLC6A20 SPSB1 MAFIP TREML4 CKLF-CMTM1 SKI ADRM1
PTGIR EPX GBP4 SLC24A2 KCNH6 SPDYE2B ETNK1 ZNF528 SLC50A1 DNAJC30 RNF152 BTG3 TMEM184C SDCCAG8 SLC6A3 SLC6A4 PLRG1 BACC1 CTSE COX14 DNASE1L1 NOL3 TFE3 FAM178B SLC12A7
EPB41L4A ATP5ME RGL1 AP1S3 HTRA3 TOMM40L MIF NLGN1 GPR132 RPS6KA1 RETNLB SELENOH MXD1 ATP6V1E2 IRF1 BPIFA2 CHRND NOC2L GCSH RNF186 KIF21A CUL4A DRG1 NTRK3 GIGYF2
FBLN2 CREM PHKG2 LCK PTPDC1 STXBP6 LHX2 ABCB8 WFDC5 FBXW7 CA13 UNC45A PNOC CHMP1A STAG1 RAPSN ARSD EFEMP2 PDZD4 QTRT1 CMPK2 TOGARAM1 RGMA GPATCH2 PPARG
AFAP1L2 CIMIP2A DTX2 LIMD2
